Organism: Homo sapiens
Source: Gene Ontology annotations
Aspect: biological process
Evidence codes: IDA direct assay; ISS sequence or structural similarity

Genes annotated directly (2):
- ERRFI1 (ERBB receptor feedback inhibitor 1): involved in, IDA PMID:18046415
- CHP1 (calcineurin like EF-hand protein 1): involved in, ISS

GO term: negative regulation of protein autophosphorylation
Any process that stops, prevents or decreases the rate of the phosphorylation by a protein of one or more of its own residues.
Identifier: GO:0031953
Synonyms: down regulation of protein amino acid autophosphorylation; down-regulation of protein amino acid autophosphorylation; downregulation of protein amino acid autophosphorylation; negative regulation of protein amino acid autophosphorylation
Parent terms: is a negative regulation of protein phosphorylation; is a regulation of protein autophosphorylation
Regulates: negatively regulates protein autophosphorylation
